Organism: Saccharomyces cerevisiae
Source: YeastEnrichr library GO Molecular Function 2018
Set type: genes annotated to a Gene Ontology molecular function

Genes (21):
DOA4, OTU1, RFU1, RPN11, UBP1, UBP10, UBP11, UBP12, UBP13, UBP14, UBP15, UBP16, UBP2, UBP3, UBP5, UBP6, UBP7, UBP8, UBP9, VMS1, YUH1

Gene set: thiol-dependent ubiquitinyl hydrolase activity (GO:0036459)
